GO term: RNA polymerase I core promoter sequence-specific DNA binding
Species: Aspergillus nidulans FGSC A4
Database: Gene Ontology annotations
Description: Binding to a regulatory region composed of the transcription start site and binding sites for transcription factors of the RNA polymerase I transcription machinery. This site is often referred to as the CORE element. In mammalian cells, the CORE element functions in conjunction with the Upstream Control Element (UCE), while in fungi, protozoa, and plants, the CORE element functions without a UCE.
Identifier: GO:0001164
Synonyms: RNA polymerase I CORE element sequence-specific DNA binding
Parent terms: is a core promoter sequence-specific DNA binding; is a RNA polymerase I transcription regulatory region sequence-specific DNA binding
Aspect: molecular function
Evidence codes: IBA biological aspect of ancestor; IEA electronic annotation

Genes annotated directly (2):
- ANIA_05921 (uncharacterized protein): enables, IBA; IEA
- ANIA_10501 (TFIIB-type zinc finger domain-containing protein): enables, IBA; IEA
